Organism: Homo sapiens
Source: Harmonizome dataset COMPARTMENTS Text-mining Protein Localization Evidence Scores
Set type: cellular component
Association: protein-cellular component associations from automated text-mining of biomedical literature
Measurement: association by text-mining

Genes (1):
AGO2

Gene set: methionine adenosyltransferase complex
A multimeric enzyme complex composed of variable numbers of catalytic alpha subunits, and noncatalytic beta subunits. The beta subunits are believed to have a regulatory function. The enzyme complex catalyzes the synthesis of S-adenosylmethionine (AdoMet), which is the major methyl group donor, participating in the methylation of proteins, DNA, RNA, phospholipids, and other small molecules. (Gene Ontology, GO_0048269)
